GTP-dependent protein kinase activity
Gallus gallus, Gene Ontology annotations

GTP dependent catalysis of the reaction: ATP + a protein serine/threonine = ADP + protein serine/threonine phosphate.

Identifier: GO:0034211
Parent terms: is a protein serine/threonine kinase activity
Aspect: molecular function
Evidence codes: IEA electronic annotation

Genes annotated directly (1):
- LRRK2 (leucine rich repeat kinase 2): enables, IEA
